# acute disseminated encephalomyelitis

Organism: Rattus norvegicus
Source: Alliance of Genome Resources disease annotations
Evidence codes: IEA electronic annotation

An encephalomyelitis characterized by inflammation located in brain and located in spinal cord that damages myelin. It usually occurs after viral infection, but also following vaccination, bacterial or parasitic infection.

Associated genes (6):
- RT1-B (RT1 class II, locus B): implicated via orthology, IEA based on HLA-DQB1 (Hsa)
- RT1-Db2 (RT1 class II, locus Db2): implicated via orthology, IEA based on HLA-DRB1 (Hsa), HLA-DRB5 (Hsa)
- RT1-Bb (RT1 class II, locus Bb): implicated via orthology, IEA based on HLA-DQB1 (Hsa)
- Ifng (interferon gamma): marker via orthology, IEA based on IFNG (Hsa)
- RT1-Db1 (RT1 class II, locus Db1): implicated via orthology, IEA based on HLA-DRB1 (Hsa), HLA-DRB5 (Hsa)
- Nefl (neurofilament light chain): marker via orthology, IEA based on NEFL (Hsa)

Identifier: DOID:639
Synonyms: acute disseminated encephalitis; acute disseminated encephalomyelitides; ADEM; postexanthem encephalomyelitis; postinfectious encephalomyelitis
Parent terms: is a encephalomyelitis; is a Demyelinating Autoimmune Diseases, CNS; is a viral infectious disease
